# CD4-positive, Alpha-Beta T cell - Liver

Organism: Homo sapiens
Source: Enrichr library HuBMAP ASCTplusB augmented 2022
Set type: marker genes of a cell type
Resource: https://hubmapconsortium.github.io/ccf-asct-reporter/

Genes (102):
TRBC1, GZMH, DNASE1L3, MS4A6A, HLA-DPB1, HLA-DOA, APOC4, LCP2, GIMAP8, TRAC, CD6, IL2RB, TAGAP, SPP2, SLAMF1, PIK3R5, CLEC12A, SIGLEC9, SIGLEC1, CD33, GIMAP6, DOK2, GGTA1P, IPCEF1, CFP,
CLEC4M, CRHBP, LILRB5, CD4, NKG7, GZMK, FCN3, SLAMF6, HLA-DPA1, TBX21, A1BG, HAVCR2, RASAL3, MAN1C1, PLCB2, VSIG4, MYCT1, TIGIT, SIRPG, SH2D1A, CD52, ABI3, GAB3, ARHGAP30, GNLY,
CCL14, TRAF3IP3, CD247, PARVG, SIGLEC7, CLEC3B, TMEM71, CD96, CD209, ZNF831, SLAMF7, RAMP3, CMKLR1, LILRB1, NFAM1, CD5, CST7, FOLR2, TMEM273, ITM2A, ADA2, KLRB1, CYTH4, PGLYRP2, TIPE2,
SNX20, CD2, TRBC2, IL16, P2RY13, PLEK, PYHIN1, FGL2, CETP, GZMA, CD48, CALHM6, CCR5, CD53, IL7R, FPR3, FCRL6, LILRB2, SLC27A5, FCGR2B, CTSW, CD300A, FXYD6, CXCR6, CD3E,
CXCR2P1, LY86
